positive regulation of dendritic cell differentiation
Bos taurus, Gene Ontology annotations

Any process that activates or increases the frequency, rate or extent of dendritic cell differentiation.

Identifier: GO:2001200
Parent terms: is a positive regulation of leukocyte differentiation; is a regulation of dendritic cell differentiation
Regulates: positively regulates dendritic cell differentiation
Aspect: biological process
Evidence codes: IEA electronic annotation

Genes annotated directly (1):
- AGER (advanced glycosylation end-product specific receptor): involved in, IEA
